Phenotype: Sparse eyebrow
Species: Homo sapiens
Database: Human Phenotype Ontology gene annotations
Description: Decreased density/number of eyebrow hairs.
Identifier: HP:0045075
Synonyms: Hypotrichosis of eyebrow; Sparse eyebrows
Parent terms: is a Aplasia/Hypoplasia of the eyebrow
Child terms with annotated genes: Sparse lateral eyebrow (36); Sparse medial eyebrow (7)

Genes with this phenotype in their diseases (151):
- AARS1: trichothiodystrophy 8, nonphotosensitive (OMIM:619691, 1/2)
- ALX1: Frontonasal dysplasia-severe microphthalmia-severe facial clefting syndrome (ORPHA:306542, frequent)
- ALX4: frontonasal dysplasia with alopecia and genital anomaly (OMIM:613451, 20/20)
- ANTXR1: GAPO syndrome (OMIM:230740, 4/4); GAPO syndrome (ORPHA:2067, very frequent)
- APCDD1: Hypotrichosis simplex (ORPHA:55654, very frequent)
- ATAD3A: pontocerebellar hypoplasia, hypotonia, and respiratory insufficiency syndrome, neonatal lethal (OMIM:618810)
- B4GALT7 (beta-1,4-galactosyltransferase 7): B4GALT7-related spondylodysplastic Ehlers-Danlos syndrome (ORPHA:75496, frequent)
- BANF1: Nestor-Guillermo progeria syndrome (OMIM:614008, 2/2)
- BCL11A: 2p15p16.1 microdeletion syndrome (ORPHA:261349, occasional)
- BRAF: cardiofaciocutaneous syndrome 1 (OMIM:115150, 1/1)
- BRD4: Cornelia de Lange syndrome 6 (OMIM:620568, 7/8)
- BRF1: cerebellar-facial-dental syndrome (OMIM:616202, 6/6); Cerebellar-facial-dental syndrome (ORPHA:444072, very frequent)
- CDC42: Takenouchi-Kosaki syndrome (OMIM:616737); Takenouchi-Kosaki syndrome (ORPHA:487796, occasional)
- CDC42BPB: Chilton-Okur-Chung neurodevelopmental syndrome (OMIM:619841, 2/14)
- CDH3: EEM syndrome (OMIM:225280)
- CEP120 (centrosomal protein 120): short-rib thoracic dysplasia 13 with or without polydactyly (OMIM:616300, 1/2)
- CHD6: Hallermann-Streiff syndrome (ORPHA:2108, frequent)
- CHST3: spondyloepiphyseal dysplasia with congenital joint dislocations (OMIM:143095); CHST3-related skeletal dysplasia (ORPHA:263463, very frequent)
- CILK1 (ciliogenesis associated kinase 1): Cranioectodermal dysplasia 6 (OMIM:621337, 4/4)
- CLDN1: Neonatal ichthyosis-sclerosing cholangitis syndrome (ORPHA:59303, very frequent); neonatal ichthyosis-sclerosing cholangitis syndrome (OMIM:607626, 2/2)
- CNTNAP2: cortical dysplasia-focal epilepsy syndrome (OMIM:610042, 1/8)
- COL11A1: Marshall syndrome (ORPHA:560, occasional)
- CRIPT: Rothmund-Thomson syndrome type 3 (OMIM:615789, 2/2)
- CTCF: CTCF-related neurodevelopmental disorder (OMIM:615502, 2/46)
- CWC27: metaphyseal chondrodysplasia-retinitis pigmentosa syndrome (OMIM:250410, 2/10)
- DDX3X: Toriello-Carey syndrome (ORPHA:3338, occasional)
- DLX4: orofacial cleft 15 (OMIM:616788, 2/2)
- DNA2: Rothmund-Thomson syndrome type 4 (OMIM:620819, 7/7)
- DOLK (dolichol kinase): DK1-congenital disorder of glycosylation (OMIM:610768, 1/4)
- DONSON: Meier-Gorlin syndrome 10 (OMIM:621528, 2/2)
- DPH1: developmental delay with short stature, dysmorphic facial features, and sparse hair 1 (OMIM:616901, 8/8); Craniofacial dysplasia-short stature-ectodermal anomalies-intellectual disability syndrome (ORPHA:459061, very frequent)
- DPH2: Craniofacial dysplasia-short stature-ectodermal anomalies-intellectual disability syndrome (ORPHA:459061, very frequent)
- DPH5: neurodevelopmental disorder with short stature, prominent forehead, and feeding difficulties (OMIM:620070, 4/5)
- DSC3: hereditary hypotrichosis with recurrent skin vesicles (OMIM:613102, 5/5)
- DSG4: hypotrichosis 6 (OMIM:607903, 2/6); Hypotrichosis simplex (ORPHA:55654, very frequent)
- DSP: arrhythmogenic cardiomyopathy with wooly hair and keratoderma (OMIM:605676, 1/2)
- EBP: X-linked dominant chondrodysplasia punctata (ORPHA:35173, occasional); X-linked chondrodysplasia punctata 2 (OMIM:302960)
- EDA: X-linked hypohidrotic ectodermal dysplasia (OMIM:305100)
- EDAR: ectodermal dysplasia 10A, hypohidrotic/hair/nail type, autosomal dominant (OMIM:129490, 8/10); ectodermal dysplasia 10B, hypohidrotic/hair/tooth type, autosomal recessive (OMIM:224900, 1/1)
- EDARADD: ectodermal dysplasia 10A, hypohidrotic/hair/nail type, autosomal dominant (OMIM:129490, 8/10); ectodermal dysplasia 10B, hypohidrotic/hair/tooth type, autosomal recessive (OMIM:224900, 1/1)
- ELFN1: Dursun-Ozgul neurodevelopmental syndrome (OMIM:621344, 2/2)
- FAM111B: hereditary sclerosing poikiloderma with tendon and pulmonary involvement (OMIM:615704, 8/8)
- FBXO11: intellectual developmental disorder with dysmorphic facies and behavioral abnormalities (OMIM:618089, 2/20)
- FIG4: Yunis-Varon syndrome (ORPHA:3472, frequent); Yunis-Varon syndrome (OMIM:216340, 1/2)
- GAD1: developmental and epileptic encephalopathy 89 (OMIM:619124, 1/11)
- GJA1 (gap junction protein alpha 1): Autosomal dominant palmoplantar keratoderma and congenital alopecia (ORPHA:1010, very frequent); autosomal dominant palmoplantar keratoderma and congenital alopecia (OMIM:104100, 1/1)
- GJB2: KID syndrome (ORPHA:477, frequent); ichthyosis, hystrix-like, with hearing loss (OMIM:602540, 1/1); autosomal dominant keratitis-ichthyosis-hearing loss syndrome (OMIM:148210, 1/1)
- GJB6: KID syndrome (ORPHA:477, frequent); Clouston syndrome (OMIM:129500); Hidrotic ectodermal dysplasia (ORPHA:189, frequent)
- GNPTAB: mucolipidosis type II (OMIM:252500)
- GTPBP1: neurodevelopmental disorder with characteristic facial and ectodermal features and tetraparesis 1 (OMIM:620888, 4/4)
- GTPBP2: Jaberi-Elahi syndrome (OMIM:617988, 21/21)
- H3-3A: Bryant-Li-Bhoj neurodevelopmental syndrome 1 (OMIM:619720, 2/33)
- HDAC4: 2q37 microdeletion syndrome (ORPHA:1001, frequent)
- HECW2: neurodevelopmental disorder with hypotonia, seizures, and absent language (OMIM:617268)
- HERC1: macrocephaly, dysmorphic facies, and psychomotor retardation (OMIM:617011, 2/2); Megalencephaly-severe kyphoscoliosis-overgrowth syndrome (ORPHA:457359, very frequent)
- HRURF: hypotrichosis 4 (OMIM:146550, 4/4)
- IKBKG: Incontinentia pigmenti (ORPHA:464, occasional); ectodermal dysplasia and immunodeficiency 1 (OMIM:300291, 1/1)
- IRX5: craniofacial dysplasia - osteopenia syndrome (OMIM:611174, 2/2)
- ITGA3: epidermolysis bullosa, junctional 7, with interstitial lung disease and nephrotic syndrome (OMIM:614748, 3/3)
- ITPR3: immunodeficiency 133 (OMIM:621254, 2/2)
- JARID2 (jumonji and AT-rich interaction domain containing 2): developmental delay with variable intellectual disability and dysmorphic facies (OMIM:620098, 2/16)
- JUP (junction plakoglobin): Naxos disease (OMIM:601214)
- KANK2: wooly hair-palmoplantar keratoderma syndrome (OMIM:616099, 7/7)
- KDM1A: Palatal anomalies-widely spaced teeth-facial dysmorphism-developmental delay syndrome (ORPHA:477993, occasional)
- KDM6A: Kabuki syndrome 1 (OMIM:147920, 4/8)
- KIFBP: Goldberg-Shprintzen megacolon syndrome (ORPHA:66629, occasional)
- KMT2D: choanal atresia-athelia-hypothyroidism-delayed puberty-short stature syndrome (OMIM:620186, 1/9); Kabuki syndrome 1 (OMIM:147920, 4/8)
- KRAS (KRas proto-oncogene, GTPase): cardiofaciocutaneous syndrome 1 (OMIM:115150, 1/1)
- KRT17: pachyonychia congenita 2 (OMIM:167210)
- KRT6B: pachyonychia congenita 2 (OMIM:167210)
- KRT74: ectodermal dysplasia 7, hair/nail type (OMIM:614929, 4/4)
- LARP7: Alazami syndrome (ORPHA:319671, frequent)
- LEF1: Ectodermal dysplasia 17 with or without limb malformations (OMIM:621224, 6/12)
- LGI1: developmental and epileptic encephalopathy 121 (OMIM:621475, 1/3)
- LIPH: hypotrichosis 7 (OMIM:604379, 3/3); Hypotrichosis simplex (ORPHA:55654, very frequent)
- LMNA (lamin A/C): Restrictive dermopathy (ORPHA:1662, very frequent)
- LPAR6: Hypotrichosis simplex (ORPHA:55654, very frequent); hypotrichosis 8 (OMIM:278150)
- LRP1: keratosis pilaris atrophicans (OMIM:604093, 4/4); Keratosis follicularis spinulosa decalvans (ORPHA:2340, frequent)
- LSS (lanosterol synthase): Hypotrichosis simplex (ORPHA:55654, very frequent)
- LTV1 (LTV1 ribosome biogenesis factor): inflammatory poikiloderma with hair abnormalities and acral keratoses (OMIM:620199, 1/4)
- LZTR1 (leucine zipper like post translational regulator 1): Noonan syndrome 10 (OMIM:616564, 6/20); Noonan syndrome 2 (OMIM:605275, 5/7)
- MAB21L1: Cerebello-oculo-facio-genital syndrome (ORPHA:495875, very frequent)
- MAN1B1: MAN1B1-CDG (ORPHA:397941, occasional); Rafiq syndrome (OMIM:614202, 4/10)
- MAP2K1: cardiofaciocutaneous syndrome 1 (OMIM:115150, 1/1)
- MAP2K2: cardiofaciocutaneous syndrome 1 (OMIM:115150, 1/1)
- MAPKAPK5: neurocardiofaciodigital syndrome (OMIM:619869, 2/3)
- MARK2: autosomal dominant intellectual developmental disorder 76 (OMIM:621285, 1/28)
- MARS1: trichothiodystrophy 9, nonphotosensitive (OMIM:619692, 1/1)
- MBTPS2: Keratosis follicularis spinulosa decalvans (ORPHA:2340, frequent); keratosis follicularis spinulosa decalvans, X-linked (OMIM:308800)
- MED12: blepharophimosis - intellectual disability syndrome, MKB type (OMIM:300895, 5/5)
- MED12L: Nizon-Isidor syndrome (OMIM:618872, 1/7)
- MED16: Guillouet-Gordon syndrome (OMIM:621220, 1/19)
- MED25: Basel-Vanagaite-Smirin-Yosef syndrome (ORPHA:464738, frequent)
- MEGF8: MEGF8-related Carpenter syndrome (OMIM:614976, 1/5)
- MEIS2: cardiac malformation, cleft lip/palate, microcephaly, and digital anomalies (OMIM:600987)
- MTX2: mandibuloacral dysplasia progeroid syndrome (OMIM:619127, 3/7)
- NAA10: Ogden syndrome (OMIM:300855)
- NECTIN1: cleft lip/palate-ectodermal dysplasia syndrome (OMIM:225060)
- NF1: 17q11.2 microduplication syndrome (ORPHA:139474, occasional)
- NFIB: macrocephaly, acquired, with impaired intellectual development (OMIM:618286, 4/17)
- NSD1: Sotos syndrome (OMIM:117550, 1/1)
- ODC1: Global developmental delay-alopecia-macrocephaly-facial dysmorphism-structural brain anomalies syndrome (ORPHA:544488, occasional)
- PAN2: developmental delay with variable cardiac and renal congenital anomalies and dysmorphic facies (OMIM:621384, 1/1)
- POGZ: intellectual disability-microcephaly-strabismus-behavioral abnormalities syndrome (OMIM:616364, 4/12)
- POLR3A: Wiedemann-Rautenstrauch syndrome (OMIM:264090)
- PPP2R3C (protein phosphatase 2 regulatory subunit B''gamma): gonadal dysgenesis, dysmorphic facies, retinal dystrophy, and myopathy (OMIM:618419, 4/4)
- PUM1: neurodevelopmental disorder with motor abnormalities, seizures, and facial dysmorphism (OMIM:620719, 1/1)
- RAF1: Noonan syndrome 5 (OMIM:611553, 2/23)
- RAP1B: thrombocytopenia 11 with multiple congenital anomalies and dysmorphic facies (OMIM:620654, 2/5)
- RECQL4: Rothmund-Thomson syndrome type 2 (OMIM:268400, 2/3)
- REL: 2p15p16.1 microdeletion syndrome (ORPHA:261349, occasional)
- RHOBTB2 (Rho related BTB domain containing 2): developmental and epileptic encephalopathy, 64 (OMIM:618004, 1/10)
- RIN2: RIN2 syndrome (OMIM:613075, 1/1)
- RMRP: Cartilage-hair hypoplasia (ORPHA:175, very frequent); cartilage-hair hypoplasia (OMIM:250250)
- RNF113A: trichothiodystrophy 5, nonphotosensitive (OMIM:300953, 2/2)
- RNU12: craniosynostosis-anal anomalies-porokeratosis syndrome (OMIM:603116)
- RNU2-2: developmental and epileptic encephalopathy 119 (OMIM:621304, 1/1)
- RNU4ATAC: microcephalic osteodysplastic primordial dwarfism type I (OMIM:210710)
- RPL21: Hypotrichosis simplex (ORPHA:55654, very frequent)
- RPS28: Diamond-Blackfan anemia 15 with mandibulofacial dysostosis (OMIM:606164, 1/2)
- SAT1: Keratosis follicularis spinulosa decalvans (ORPHA:2340, frequent)
- SMARCA2: blepharophimosis-impaired intellectual development syndrome (OMIM:619293, 11/14)
- SMS: intellectual developmental disorder, X-linked, syndromic, Snyder-Robinson type (OMIM:309583, 2/2); X-linked intellectual disability, Snyder type (ORPHA:3063, occasional)
- SNRPE: Hypotrichosis simplex (ORPHA:55654, very frequent)
- SON: ZTTK syndrome (OMIM:617140, 1/1); ZTTK syndrome (ORPHA:500150, occasional)
- SOS1: Noonan syndrome 4 (OMIM:610733, 1/1)
- SOS2 (SOS Ras/Rho guanine nucleotide exchange factor 2): Noonan syndrome 9 (OMIM:616559, 4/5)
- SPINK5: Netherton syndrome (OMIM:256500, 17/17); Netherton syndrome (ORPHA:634, very frequent)
- SPOP: Nabais Sa-de Vries Syndrome, Type 2 (OMIM:618829, 2/5)
- SPRED2: Noonan syndrome 14 (OMIM:619745, 1/4)
- ST14 (ST14 transmembrane serine protease matriptase): autosomal recessive congenital ichthyosis 11 (OMIM:602400, 4/4)
- STAG2: Xq25 microduplication syndrome (ORPHA:521258, frequent)
- SUPT7L: FISCHER-ZIRNSAK PROGEROID SYNDROME (OMIM:621130, 1/1)
- TBCD: Early-onset progressive diffuse brain atrophy-microcephaly-muscle weakness-optic atrophy syndrome (ORPHA:496641, occasional); early-onset progressive diffuse brain atrophy-microcephaly-muscle weakness-optic atrophy syndrome (OMIM:617193, 2/7)
- THUMPD1: neurodevelopmental disorder with speech delay and variable ocular anomalies (OMIM:619989)
- TM2D3: neurocardiorenal malformation syndrome (OMIM:621379, 1/1)
- TMEM147: neurodevelopmental disorder with facial dysmorphism, absent language, and pseudo-pelger-huet anomaly (OMIM:620075, 8/44)
- TP63: Rapp-Hodgkin syndrome (OMIM:129400, 1/1); Limb-mammary syndrome (ORPHA:69085, very rare); ectrodactyly, ectodermal dysplasia, and cleft lip-palate syndrome 3 (OMIM:604292, 1/6); 1 more
- TRPS1: Trichorhinophalangeal syndrome type 1 (ORPHA:77258, very frequent)
- TWIST2: Barber-Say syndrome (OMIM:209885, 1/12)
- UBE3B: oculocerebrofacial syndrome, Kaufman type (OMIM:244450, 4/4)
- USB1: poikiloderma with neutropenia (OMIM:604173, 1/3)
- VAC14: Yunis-Varon syndrome (ORPHA:3472, frequent)
- WDR35: cranioectodermal dysplasia 2 (OMIM:613610)
- WLS: Zaki syndrome (OMIM:619648, 3/8)
- WNT10A: odonto-onycho-dermal dysplasia (OMIM:257980, 7/10); tooth agenesis, selective, 4 (OMIM:150400, 7/11)
- WNT10B: tooth agenesis, selective, 8 (OMIM:617073, 3/3)
- XPO1: 2p15p16.1 microdeletion syndrome (ORPHA:261349, occasional)
- YWHAZ: Popov-Chang syndrome (OMIM:618428, 1/1)
- YY1: Gabriele-de Vries syndrome (ORPHA:506358, occasional); Gabriele de Vries syndrome (OMIM:617557, 1/7)
- ZMPSTE24: Restrictive dermopathy (ORPHA:1662, very frequent); restrictive dermopathy 1 (OMIM:275210, 7/7)

Genes in whose patients this phenotype was looked for and not seen (3):
- KRAS : Noonan syndrome 3 (OMIM:609942, 0/7)
- RECQL4 : rapadilino syndrome (OMIM:266280, 0/13)
- APCDD1 : hypotrichosis 1 (OMIM:605389, 0/19)

Further genes annotated to more specific terms (26):
- ATR (ATR checkpoint kinase)
- CACHD1 (cache domain containing 1)
- COG6 (component of oligomeric golgi complex 6)
- H4C5 (H4 clustered histone 5)
- HEPHL1 (hephaestin like 1)
- HNRNPK (heterogeneous nuclear ribonucleoprotein K)
- KAT5 (lysine acetyltransferase 5)
- KAT6A (lysine acetyltransferase 6A)
- KDF1 (keratinocyte differentiation factor 1)
- KMT5B (lysine methyltransferase 5B)
- KRT25 (keratin 25)
- KRT71 (keratin 71)
- LMBRD2 (LMBR1 domain containing 2)
- MESD (mesoderm development LRP chaperone)
- NUP188 (nucleoporin 188)
- PIGK (phosphatidylinositol glycan anchor biosynthesis class K)
- PIGL (phosphatidylinositol glycan anchor biosynthesis class L)
- PLXNA1 (plexin A1)
- PPP1CB (protein phosphatase 1 catalytic subunit beta)
- PQBP1 (polyglutamine binding protein 1)
- PURA (purine rich element binding protein A)
- SIAH1 (siah E3 ubiquitin protein ligase 1)
- TBX3 (T-box transcription factor 3)
- TCF4 (transcription factor 4)
- TSHZ3 (teashirt zinc finger homeobox 3)
- WDR26 (WD repeat domain 26)
